Gene set: GOBP_HEPATOCYTE_DIFFERENTIATION
Species: Homo sapiens
Database: MSigDB 2026.2.Hs, GO biological process
Description: hepatocyte differentiation
Exact source: GO:0070365

Members (11):
- CPS1 (carbamoyl-phosphate synthase 1)
- CYP1A1 (cytochrome P450 family 1 subfamily A member 1)
- E2F7 (E2F transcription factor 7)
- E2F8 (E2F transcription factor 8)
- FOXH1 (forkhead box H1)
- ITGA2 (integrin subunit alpha 2)
- MESP1 (mesoderm posterior bHLH transcription factor 1)
- PCK1 (phosphoenolpyruvate carboxykinase 1)
- PCK2 (phosphoenolpyruvate carboxykinase 2, mitochondrial)
- PROX1 (prospero homeobox 1)
- PROX2 (prospero homeobox 2)
